Organism: Caenorhabditis elegans
Source: Gene Ontology annotations
Aspect: biological process
Evidence codes: IBA biological aspect of ancestor; IEA electronic annotation

Genes annotated directly (2):
- nars-1 (Asparagine--tRNA ligase, cytoplasmic): involved in, IEA; IBA
- nars-2 (Aminoacyl-transfer RNA synthetases class-II family profile domain-containing protein): involved in, IBA

GO term: asparaginyl-tRNA aminoacylation
The process of coupling asparagine to asparaginyl-tRNA, catalyzed by asparaginyl-tRNA synthetase. The asparaginyl-tRNA synthetase is a class-II synthetase. The activated amino acid is transferred to the 3'-OH group of an asparagine-accetping tRNA.
Identifier: GO:0006421
Parent terms: is a tRNA aminoacylation for protein translation
